Organism: Homo sapiens
Source: ChEA3 tissue library, fibroblast
Content: genes co-expressed with the factor in samples of this tissue

Co-expressed genes (300):
MRPL22, TOMM5, S100A10, NBDY, VPS29, UQCRQ, SNRPG, EMC4, PSMB1, SRP14, TXNDC17, SKP1, PSMA1, ISCA2, NDUFAB1, NDUFC1, PSMA2, MRPL13, PARK7, SAP18, DNPH1, DCTN6, UQCR11, SH3BGRL3, NDUFB3,
CNBP, MRPS18C, LAMTOR5, OST4, EMC6, NDUFB8, TMEM147, CMC1, NDUFS8, GABARAPL2, C14orf119, TIMM23, SMIM29, HSBP1, GNG5, NOP10, MRPL36, SPCS2, MRPL55, PYURF, C1orf56, COX7A2, PTS, CD59, NDUFV2,
S100A16, NAA20, ATRAID, SFT2D1, ARPC2, ATP5PF, DGUOK, HSPE1, SSBP1, ATP6V1G1, GLRX2, POLR2K, MPV17, SNRPD2, GSTO1, TMEM70, S100A11, COX16, NDUFA8, LSM1, MGST3, PSMA4, DPY30, TMEM258, PSMB5,
NDUFB4, GSTP1, PSMA3, MED10, RBIS, SF3B6, MRPS11, ATP5MK, YIF1B, COA3, MIF, WASHC3, OCIAD2, CARD16, COX14, GTF2A2, DAD1, SRI, LAMTOR2, SUMO1, TMBIM4, GHITM, ATP6V1F, ARPC5, SVIP,
CD9, PSMD6, MRPL34, BET1, PSENEN, DPM2, ATP5MC1, COMMD3, S100A6, RNASEK, ATP5MJ, PSMD10, NDUFC2, TPST2, GLRX3, PSMB3, S100A13, ATP5PB, MRPL18, IGFBP6, NCBP2AS2, C15orf61, PSMA7, UNC50, CAPZA2,
RPS27L, SELENOH, CCDC12, POLR2F, LSM10, PPP1R14A, SEC61B, CAVIN3, TMEM126A, TMEM14C, METTL23, TMEM160, TAF9, NHP2, GEMIN7, PPA1, BOLA3, MIEN1, MRPL15, METTL5, APOBEC3C, PDCD5, ROMO1, PSMD14, SS18L2,
TMEM208, SMIM26, NDUFAF4, RAMAC, PHPT1, MRPL27, SCCPDH, REEP5, TIMM10, DYNLT1, APRT, LLNLR-285B5.1, DYNLL1, MTLN, RAB1A, NOP16, ITGB1BP1, YWHAQ, EID1, BID, TMEM128, TXNDC9, PRPSAP1, NDUFV2P1, NDUFA13,
CAMTA1, POP4, GTF3C6, CACYBP, COPS6, ORMDL2, PFDN1, RNF7, TMEM230, TMEM179B, MRPL33, WDR83OS, TCEAL9, EEF1E1, ETHE1, S100A3, SDF2, NDUFB10, CYSTM1, COX6C, BUD31, PSMD9, MTX2, EMP3, ATP5MC3,
SDHB, PHLDA2, TMEM11, KRT10, PDZD11, MCTS1, YAE1, NPC2, TRMT112, PSMC6, PNKD, SNRNP27, TSG101, BLOC1S2, COMMD6, LGALS3, UBE2F, CHURC1, NUDT5, HIGD2A, C19orf33, AC004556.1, SELENOK, NDUFS4, WNT16,
PSMA6, TIMM9, REXO2, PRDX1, PET100, ATP5PO, SNRPE, NDUFA5, MYL12B, PCMT1, FKBP3, LAMTOR4, TMEM35B, CIAO2A, TMEM242, RAP1B, SPCS1, MRPS24, TRIAP1, TMEM126B, BSCL2, SIVA1, PAIP2, CDC26, RTL8A,
COPS8, NFE2L2, CIAO2B, C18orf32, ALG5, TXNL1, EIF1B, SLIRP, NICOL1, TMSB4X, ATOX1, ACP1, CCDC28B, TMEM205, CLMB, STRAP, SNRPC, PPT2, H3-3B, ARL2, ATP5ME, ABI3, TIMM13, KGD4, MPG,
CWC15, TSPAN3, UBE2B, OSTC, RWDD1, SELENOT, HIKESHI, TIMM22, RAB18, YWHAZ, HPF1, KRT10-AS1, DNAJC19, TIMMDC1, TFG, AK6, AC027612.6, GPN3, TMEM9B, IFT25, CNPY2, DSTN, NDUFA12, QDPR, ATP6V0B

Transcription factor: ZNF706 (zinc finger protein 706)
